Organism: Homo sapiens
Source: Harmonizome dataset CCLE Cell Line Gene Mutation Profiles
Set type: cell line
Association: gene-cell line associations by mutation of gene in cell line
Measurement: gene mutation by hybrid capture sequencing

Genes (76):
- ACACA (acetyl-CoA carboxylase alpha)
- ADAM28 (ADAM metallopeptidase domain 28)
- ADGRG4 (adhesion G protein-coupled receptor G4)
- AKAP12 (A-kinase anchoring protein 12)
- ALPK1 (alpha kinase 1)
- ALPK2 (alpha kinase 2)
- ARHGAP29 (Rho GTPase activating protein 29)
- ATP10A (ATPase phospholipid transporting 10A (putative))
- AURKC (aurora kinase C)
- BUB1 (BUB1 mitotic checkpoint serine/threonine kinase)
- C1QTNF12 (C1q and TNF related 12)
- CACNB2 (calcium voltage-gated channel auxiliary subunit beta 2)
- CDK11B (cyclin dependent kinase 11B)
- CDX2 (caudal type homeobox 2)
- CHD5 (chromodomain helicase DNA binding protein 5)
- CHD8 (chromodomain helicase DNA binding protein 8)
- CLTCL1 (clathrin heavy chain like 1)
- COL3A1 (collagen type III alpha 1 chain)
- CTBP2 (C-terminal binding protein 2)
- DAB1 (DAB adaptor protein 1)
- DGKB (diacylglycerol kinase beta)
- EPHA6 (EPH receptor A6)
- ETV1 (ETS variant transcription factor 1)
- FGFR3 (fibroblast growth factor receptor 3)
- FLNA (filamin A)
- FN1 (fibronectin 1)
- GPR137 (G protein-coupled receptor 137)
- GRIA3 (glutamate ionotropic receptor AMPA type subunit 3)
- GUCY2C (guanylate cyclase 2C)
- HNF1A (HNF1 homeobox A)
- ITPR2 (inositol 1,4,5-trisphosphate receptor type 2)
- KALRN (kalirin RhoGEF kinase)
- KAT6B (lysine acetyltransferase 6B)
- KLK7 (kallikrein related peptidase 7)
- KRAS (KRas proto-oncogene, GTPase)
- LATS2 (large tumor suppressor kinase 2)
- LRRC2 (leucine rich repeat containing 2)
- MAML1 (mastermind like transcriptional coactivator 1)
- MAML2 (mastermind like transcriptional coactivator 2)
- MAML3 (mastermind like transcriptional coactivator 3)
- MAP4K3 (mitogen-activated protein kinase kinase kinase kinase 3)
- MAPKBP1 (mitogen-activated protein kinase binding protein 1)
- MCM3AP-AS1 (MCM3AP antisense RNA 1)
- MLLT3 (MLLT3 super elongation complex subunit)
- MSH6 (mutS homolog 6)
- MYD88 (MYD88 innate immune signal transduction adaptor)
- MYLK (myosin light chain kinase)
- NCAM1 (neural cell adhesion molecule 1)
- NIPBL (NIPBL cohesin loading factor)
- NOTCH4 (notch receptor 4)
- NPR1 (natriuretic peptide receptor 1)
- NPRL2 (NPR2 like, GATOR1 complex subunit)
- NR1H2 (nuclear receptor subfamily 1 group H member 2)
- NR3C1 (nuclear receptor subfamily 3 group C member 1)
- PALB2 (partner and localizer of BRCA2)
- PARP9 (poly(ADP-ribose) polymerase family member 9)
- PAX3 (paired box 3)
- PDE4DIP (phosphodiesterase 4D interacting protein)
- PIK3C2A (phosphatidylinositol-4-phosphate 3-kinase catalytic subunit type 2 alpha)
- PIK3C2G (phosphatidylinositol-4-phosphate 3-kinase catalytic subunit type 2 gamma)
- PPP3R1 (protein phosphatase 3 regulatory subunit B, alpha)
- PRKDC (protein kinase, DNA-activated, catalytic subunit)
- RECQL4 (RecQ like helicase 4)
- RPS6KA6 (ribosomal protein S6 kinase A6)
- RPS6KL1 (ribosomal protein S6 kinase like 1)
- SMURF2 (SMAD specific E3 ubiquitin protein ligase 2)
- STIL (STIL centriolar assembly protein)
- TCERG1L (transcription elongation regulator 1 like)
- TEC (tec protein tyrosine kinase)
- TGFB2 (transforming growth factor beta 2)
- TP53 (tumor protein p53)
- TRPS1 (transcriptional repressor GATA binding 1)
- TTN (titin)
- VEGFC (vascular endothelial growth factor C)
- VRK3 (VRK serine/threonine kinase 3)
- WBP4 (WW domain binding protein 4)

Gene set: HUPT3
